Organism: Homo sapiens
Source: miEAA, NPInter mature

microRNAs (2):
hsa-miR-145-3p, hsa-miR-5195-3p

microRNA set: HSPBAP1
